GO term: positive regulation of axon regeneration
Species: Rattus norvegicus
Database: Gene Ontology annotations
Description: Any process that activates, maintains or increases the rate of axon regeneration.
Identifier: GO:0048680
Synonyms: up regulation of axon regeneration; up-regulation of axon regeneration; upregulation of axon regeneration
Parent terms: is a positive regulation of response to external stimulus; is a regulation of axon regeneration; is a positive regulation of neuron projection regeneration; is a positive regulation of response to wounding
Regulates: positively regulates axon regeneration
Child terms with annotated genes: positive regulation of sprouting of injured axon (4)
Aspect: biological process
Evidence codes: IBA biological aspect of ancestor; IDA direct assay; IEA electronic annotation; IMP mutant phenotype; ISO sequence orthology; ISS sequence or structural similarity

Genes annotated directly (15):
- Bdnf (brain-derived neurotrophic factor): involved in, IMP PMID:24873730
- Braf (B-Raf proto-oncogene, serine/threonine kinase): acts upstream of or within, ISO
- Cntf (ciliary neurotrophic factor): involved in, IDA PMID:15574731; IBA
- Fkbp1b (FKBP prolyl isomerase 1B): involved in, IDA PMID:9512405
- Flna (filamin A): involved in, ISO
- Grn (granulin precursor): involved in, ISS; ISO
- Igf1r (insulin-like growth factor 1 receptor): involved in, IMP PMID:23349896
- Mif (macrophage migration inhibitory factor): involved in, IMP PMID:12456989
- Mir221 (microRNA 221): involved in, IDA PMID:22393241
- Mir222 (microRNA 222): involved in, IDA PMID:22393241
- Ndel1 (nudE neurodevelopment protein 1-like 1): involved in, IMP PMID:18431495
- Nrg1 (neuregulin 1): involved in, IDA PMID:20957456
- Ptn (pleiotrophin): involved in, IDA PMID:27671118
- Scarf1 (scavenger receptor class F, member 1): involved in, IEA; ISO
- Stk24 (serine/threonine kinase 24): involved in, IMP PMID:19855390

Further genes annotated to more specific terms (4):
Lrp1, Ntrk3, Pum2, Rtn4
